# TG(20:3(5Z,8Z,11Z)/18:1(11Z)/20:3n6)

Organism: Homo sapiens
Source: Harmonizome dataset HMDB Metabolites of Enzymes
Set type: metabolite
Association: protein-metabolite associations by manual literature curation
Measurement: association by literature curation

Genes (34):
- CPT2 (carnitine palmitoyltransferase 2)
- CETP (cholesteryl ester transfer protein)
- DGAT1 (diacylglycerol O-acyltransferase 1)
- PNLIPRP2 (pancreatic lipase related protein 2 (gene/pseudogene))
- APOB (apolipoprotein B)
- PNLIP (pancreatic lipase)
- MOGAT2 (monoacylglycerol O-acyltransferase 2)
- SLC27A1 (solute carrier family 27 member 1)
- APOC3 (apolipoprotein C3)
- LIPC (lipase C, hepatic type)
- PNPLA3 (patatin like domain 3, 1-acylglycerol-3-phosphate O-acyltransferase)
- CD36 (CD36 molecule (CD36 blood group))
- MOGAT3 (monoacylglycerol O-acyltransferase 3)
- MGLL (monoglyceride lipase)
- CPT1B (carnitine palmitoyltransferase 1B)
- LPL (lipoprotein lipase)
- LIPE (lipase E, hormone sensitive type)
- APOA5 (apolipoprotein A5)
- APOE (apolipoprotein E)
- APOA1 (apolipoprotein A1)
- PNPLA4 (patatin like domain 4, phospholipase and triacylglycerol lipase)
- CEL (carboxyl ester lipase)
- CES1 (carboxylesterase 1)
- PNLIPRP1 (pancreatic lipase related protein 1)
- APOA4 (apolipoprotein A4)
- DGAT2 (diacylglycerol O-acyltransferase 2)
- LIPG (lipase G, endothelial type)
- CPT1A (carnitine palmitoyltransferase 1A)
- LIPA (lipase A, lysosomal acid type)
- P4HB (prolyl 4-hydroxylase subunit beta)
- MTTP (microsomal triglyceride transfer protein)
- MOGAT1 (monoacylglycerol O-acyltransferase 1)
- PLB1 (phospholipase B1)
- LIPF (lipase F, gastric type)

Link: http://www.hmdb.ca/metabolites/HMDB51037
